Organism: Homo sapiens
Source: GenCC gene-disease validity submissions

Genes (1):
- KRIT1 (KRIT1 ankyrin repeat containing): definitive (autosomal dominant, Ambry Genetics); strong (autosomal dominant, Genomics England PanelApp); strong (autosomal dominant, Labcorp Genetics (formerly Invitae)) PMID:10508515 PMID:11222804; definitive (autosomal dominant, G2P) PMID:10508515 PMID:11222804; 2 more

Disease: cerebral cavernous malformation 1
Identifier: MONDO:0020724
